GO term: nuclear pore nuclear basket
Species: Caenorhabditis elegans
Database: Gene Ontology annotations
Description: A filamentous, cage-like assembly on the nuclear face of the nuclear pore complex (NPC). In S. cerevisiae, Mlp1p and Mlp2p are two major components of the NPC nuclear basket. In vertebrates, Tpr is a major component.
Identifier: GO:0044615
Parent terms: is a nuclear protein-containing complex; part of nuclear pore
Aspect: cellular component
Evidence codes: IBA biological aspect of ancestor

Genes annotated directly (1):
- npp-19 (Nucleoporin NUP35): part of, IBA
